Gene set: osteoclastoma cell
Species: Homo sapiens
Database: Harmonizome dataset TISSUES Curated Tissue Protein Expression Evidence Scores
Description: An osteolytic tumor cell affecting the metaphyses and epiphyses of long bones, composed of a stroma of spindle cells containing dispersed multinucleate giant cells, and usually being benign but sometimes malignant. (BRENDA Tissue and Enzyme Source Ontology, BTO_0000969)
Set type: tissue
Association: protein-tissue associations by integrating evidence from manual literature curation
Measurement: association by literature curation

Genes (8):
- ACP5 (acid phosphatase 5, tartrate resistant)
- ATP6V0D1 (ATPase H+ transporting V0 subunit d1)
- ATP6V1C1 (ATPase H+ transporting V1 subunit C1)
- ATP6V1E1 (ATPase H+ transporting V1 subunit E1)
- CTSK (cathepsin K)
- IL36B (interleukin 36 beta)
- ITGB3 (integrin subunit beta 3)
- TCIRG1 (T cell immune regulator 1, ATPase H+ transporting V0 subunit a3)
